Disease: optic neuritis
Species: Homo sapiens
Database: Alliance of Genome Resources disease annotations
Description: An optic nerve disease that results in inflammation located in optic nerve which may cause a complete or partial loss of vision.
Identifier: DOID:1210
Synonyms: anterior optic neuritis; neuropapillitis; posterior optic neuritis
Parent terms: is a optic nerve disease
Child terms with annotated genes: autoimmune optic neuritis (1); retinal edema (13); neuromyelitis optica (15)
Evidence codes: IAGP association of genotype and phenotype; IDA direct assay; IEA electronic annotation; IEP expression pattern; IMP mutant phenotype

Associated genes (10):
- AQP4 (aquaporin 4): implicated, IDA PMID:22157536; IDA PMID:23024849
- CAT (catalase): implicated, IDA PMID:18055782
- CCR5 (C-C motif chemokine receptor 5): marker, IEP PMID:11966770
- GSTM1 (glutathione S-transferase mu 1): implicated, IAGP PMID:19286687
- GSTT1 (glutathione S-transferase theta 1): implicated, IAGP PMID:19286687
- HLA-DQB1 (major histocompatibility complex, class II, DQ beta 1): implicated, IAGP PMID:9006417
- HLA-DRB1 (major histocompatibility complex, class II, DR beta 1): implicated, IMP PMID:22167100
- MOG (myelin oligodendrocyte glycoprotein): implicated via orthology, IEA based on Mog (Rno) | implicated, IDA PMID:22157536
- NEFH (neurofilament heavy chain): marker, IEP PMID:29085182; IEP PMID:15258226
- SOD2 (superoxide dismutase 2): implicated, IDA PMID:17251466

Further genes annotated to more specific terms (22):
- IL6 (interleukin 6)
- CD59 (CD59 molecule (CD59 blood group))
- APOH (apolipoprotein H)
- NEFL (neurofilament light chain)
- IL32 (interleukin 32)
- S100B (S100 calcium binding protein B)
- CLU (clusterin)
- NOS3 (nitric oxide synthase 3)
- MMP9 (matrix metallopeptidase 9)
- CHI3L1 (chitinase 3 like 1)
- HIF1A (hypoxia inducible factor 1 subunit alpha)
- CHIT1 (chitinase 1)
- CCL2 (C-C motif chemokine ligand 2)
- CHIA (chitinase acidic)
- SERPINF1 (serpin family F member 1)
- KDR (kinase insert domain receptor)
- FLT1 (fms related receptor tyrosine kinase 1)
- EPO (erythropoietin)
- VEGFA (vascular endothelial growth factor A)
- FGF2 (fibroblast growth factor 2)
- IL21 (interleukin 21)
- MIR210 (microRNA 210)
